# sialyltransferase activity

Organism: Arabidopsis thaliana
Source: Gene Ontology annotations
Aspect: molecular function
Evidence codes: IDA direct assay; IEA electronic annotation

Catalysis of the transfer of sialic acid to an acceptor molecule, typically the terminal portions of the sialylated glycolipids (gangliosides) or to the N- or O-linked sugar chains of glycoproteins.

Genes annotated directly (2):
- AT1G08280 (Glycosyltransferase family 29 (sialyltransferase) family protein): enables, IEA
- MGP2 (MALE GAMETOPHYTE DEFECTIVE 2): enables, IEA

Shown not to apply (1):
- AT3G48820 (Glycosyltransferase family 29 (sialyltransferase) family protein): enables, IDA PMID:19470101

Identifier: GO:0008373
Parent terms: is a glycosyltransferase activity
